GMEB1 (glucocorticoid modulatory element binding protein 1)
Homo sapiens, ChEA3 tissue library, osteoblast

Content: genes co-expressed with the factor in samples of this tissue

Co-expressed genes (300):
CTD-2311M21.2 NOL9 CRLF3 CTSW CCDC74BP1 IBA57 KAT7 SMU1 PLEKHG6 ZBTB3 CASP10 AFG2A TTC16 GSTO2 RP5-1063M23.3 CDC42EP3P1 KRT18P61 MPV17L RP11-124L9.2 C10orf53 FABP5P5 F2RL3 PXMP4 FBXO15 ZNF429
ZNF483 ZNF385C PDE6A SEC14L6 KCNV1 ZNF670-ZNF695 WDR93 TTC7B CFAP251 RPS6KL1 RP11-749H20.3 NEK4 CA5B RP11-1023L17.2 HELB PAAF1 ANKRD36BP2 PRRG4 AKR1B15 ZNF675 CTCFL NDUFB9P1 HCAR1 HMGN1P12 CHP2
C4BPB CYB5R4 SPATA6L YBX1P7 FGF13 TPH2 RP4-682E18.1 IGSF6 DIPK2B TMEM170A FER1L5 ACSM2A MYORG CD6 RP11-381O7.3 ZFR2 KIAA2012 RP11-455G16.1 MEGF11 SLC6A20 POU5F1 ZNF750 FYB2 RP11-346C16.6 PPP5D1P
TMC2 PINLYP AC008072.1 RP11-98J23.1 XRN2 LRRC57 RP11-823P9.3 GUSBP2 ZNF70 GALR1 SERPINA10 OTUD4P1 MCCD1 FAM47E RP11-32P22.1 ANXA13 SERPIND1 EFCAB3 EFCAB12 CFTR CSTPP1 CTD-2017C7.3 EML6 ADGRF1 REL
CFAP69 HTRA4 BEST3 GOLGA2P5 ITK STK33 ATP5MGL KLRD1 CEP76 SULT1C5P SLC28A2 RP11-526A4.1 TEX9 HTN1 UBE2D3 ASPA RDH16 LRRTM2 CCL16 APOL4 SPATA17 LILRB4 INSL6 ERVW-1 NCKAP1L
FCRL5 EYS USP29 NDUFS1 RGR CAPS2 TTLL5 TESPA1 CSMD3 NCMAP RP11-386I23.1 SLFN12L ABO LCLAT1 ZNF611 ADH4 AP5S1 CCDC30 SLC60A2 DHTKD1 RP11-719K4.7 ADAM32 AS3MT CCDC125 RORC
ALOX12P2 ZNF519 AL023806.1 ACOXL IQCF3 IGFL4 SLU7 ARHGAP15 PRDM7 OLA1P3 NOPCHAP1 SLC25A39P1 POU5F1B AGO1 RP11-384B12.2 ACAP1 TMEM236 COX5BP3 GADL1 TRMT2B UIMC1 ANKLE1 RP11-452D2.2 CA1 RGSL1
ZNF19 STMND1 ZBP1 AC084290.2 ONECUT3 PCBD2 UNC80 VIRMA MDM2 RP11-169L17.3 DNAJC19P6 ZBTB25 POTEC PRMT7 NPAP1 RP11-467I20.4 MYRIP FAM186A FRK MGAT4C ECD NRSN1 RP1-76C18.1 MTMR14 MYLK3
CDKAL1 ZNF430 CDC20B RP11-583F2.1 ATXN3 MTCYBP23 IGLV3-19 TOGARAM2 CCDC122 SLC4A1AP RP11-188P8.3 ZNF200 UGT1A1 DNM1P51 GRHL2 CASP8 ATP10B RNFT2 CCNG1 B4GALNT2 RSPH6A PLEKHD1 H1-2 APOBEC3G LST1
PATE4 CIAO2AP1 LIN7C POC1B SARDH ZNF143 RPAP2 USP8 POU5F1P5 ECT2L GPR157 NOTCH2NLA LRRC74B CXCR3 GSTM3P2 KYNU HLA-DQA1 PLIN5 SFXN2 ZNF26 SLC35E3 ZNF726 ERVFRD-1 PCDHGA8 EPPIN
FTO RYKP1 DYNAP CEP43 XPNPEP3 MAPKAPK5 HINFP RPS6KA5 NXNL2 NATP DELEC1 RP11-492M19.3 DUX4L35 SLC22A25 MARCKSL1P2 FAM228B HNRNPA1P76 HMGB1P23 ASB3 EMP2 MTRFR KMO CFAP107 CFAP221 AC010886.2
HYKK ARL17B ATP9B MTFMT ACVR2B ADGRE2 PIK3C2G SIDT1 TRAPPC2 ZNF451 FAM135B METTL6 KIR3DX1 MRPS17P1 GTF2IP7 RP11-849H4.2 CCDC157 TFCP2L1 CHST4 MCF2L2 ACSM2B ASB4 BRIX1 PTBP2 TRAPPC3L
